Gene set: Fetal Development-L1-Schwann Cells
Species: Homo sapiens
Database: Enrichr library Azimuth 2023
Set type: marker genes of a cell type
Resource: https://azimuth.hubmapconsortium.org/

Genes (9):
ABCA8 CDH19 FOXD3 INSC NGFR OLFML2A PLP1 S100B SOX10
